Organism: Rattus norvegicus
Source: Alliance of Genome Resources disease annotations
Evidence codes: IAGP association of genotype and phenotype; IEA electronic annotation

Associated genes (16):
- Asip (agouti signaling protein): implicated via orthology, IEA based on ASIP (Hsa)
- Ednrb (endothelin receptor type B): implicated, IAGP (Ednrb<sl>) PMID:26796131; IAGP PMID:26796131
- Eln (elastin): marker via orthology, IEA based on ELN (Hsa)
- Herc2 (HECT and RLD domain containing E3 ubiquitin protein ligase 2): implicated via orthology, IEA based on HERC2 (Hsa)
- Irf4 (interferon regulatory factor 4): implicated via orthology, IEA based on IRF4 (Hsa)
- Kitlg (KIT ligand): implicated via orthology, IEA based on KITLG (Hsa)
- Mc1r (melanocortin 1 receptor): implicated via orthology, IEA based on MC1R (Hsa)
- Mmp9 (matrix metallopeptidase 9): implicated via orthology, IEA based on MMP9 (Hsa)
- Oca2 (OCA2 melanosomal transmembrane protein): implicated via orthology, IEA based on OCA2 (Hsa)
- Rab27a (RAB27A, member RAS oncogene family): implicated via orthology, IEA based on RAB27A (Hsa)
- Slc24a4 (solute carrier family 24 member 4): implicated via orthology, IEA based on SLC24A4 (Hsa)
- Slc45a2 (solute carrier family 45, member 2): implicated via orthology, IEA based on SLC45A2 (Hsa)
- Tpcn2 (two pore segment channel 2): implicated via orthology, IEA based on TPCN2 (Hsa)
- Tyr (tyrosinase): implicated via orthology, IEA based on TYR (Hsa)
- Tyrp1 (tyrosinase-related protein 1): implicated via orthology, IEA based on TYRP1 (Hsa)
- Vdr (vitamin D receptor): implicated via orthology, IEA based on VDR (Hsa)

Shown not to apply (1):
- Ednrb : not implicated, IAGP PMID:26796131

Further genes annotated to more specific terms (121):
Abcb6, Abcc2, Abcc3, Adam10, Adar, Ap3b1, Ap3d1, Arx, Bloc1s1, Bloc1s2, Bloc1s3, Bloc1s4, Bloc1s5, Bloc1s6, Braf, C4a, Cacna1f, Cast, Cat, Ccl5, Ccz1, Celsr1, Comt, Ctla4, Cxcr4,
Dct, Ddb1, Ddb2, Dstyk, Dtnbp1, Edn3, Ercc1, Ercc2, Ercc3, Ercc4, Ercc4l1, Ercc5, Ercc6, Esr1, Fgfr2, Fgfr3, Flna, Foxd3, G6pd, Gpr143, Hgf, Hps1, Hps3, Hps4, Hps5,
Hps6, Hspa1a, Ifng, Ikbkg, Il13, Il17a, Il1a, Il2, Il4, Kit, Kras, Krt14, Krt5, Kxd1, Lrmda, Ltv1, Lyst, Mbl2, Mitf, Mlph, Myg1, Myo5a, Myo5b, Myo5c, Ncstn,
Nf1, Nlrp1a, Nlrp1b, Nsdhl, Nsf, Plcd1, Pofut1, Poglut1, Pola1, Polh, Psmb9, Ptpn11, Ptpn22, Rab38, Rabggta, Raf1, Rdx, RT1-B, RT1-Ba, RT1-Bb, RT1-Db1, RT1-Db2, Sash1, Slc24a5, Slc2a3,
Slc7a11, Slco1a1, Slco1a4, Snai2, Snapin, Sod2, Sox10, Spred1, Stk11, Tbc1d4, Terf2, Tgfb1, Tlr2, Tlr4, Tnf, Tp63, Vps33a, Wdfy3, Wdfy4, Xpa, Xpc

Disease: pigmentation disease
A skin disease that is characterized by discoloration of the skin.
Identifier: DOID:10123
Synonyms: Ito Syndrome; Pigmentation Disorder; Pigmentation Disorders; Schamberg's disease; Schamberg disease; Schambergs disease
Parent terms: is a skin disease; is a Pathologic Processes
Child terms with annotated genes: xeroderma pigmentosum (13); yellow nail syndrome (1); ADULT syndrome (1); dyschromatosis symmetrica hereditaria (1); dyschromatosis universalis hereditaria (2); Griscelli syndrome (5); inflammatory poikiloderma with hair abnormalities and acral keratoses (1); X-linked reticulate pigmentary disorder (1); terminal osseous dysplasia (1); Bloch-Sulzberger syndrome (2); Partington syndrome (1); neonatal jaundice (6); acanthosis nigricans (4); Cafe-au-Lait Spots (2); Hyperpigmentation (15); Waardenburg Syndrome Type 4 (3); Hypopigmentation (80)
